Organism: Homo sapiens
Source: Enrichr library Rummagene signatures
Set type: gene sets mined from supplementary tables of open-access papers
Resource: https://rummagene.com/

Labelled down (18):
DKK1 ITGB2 SULF2 ADAMTS9 COL5A1 PDCD4 SERPINF1 CTHRC1 DEGS1 IBSP CAV2 MYH11 GJA1 CAT ADAMTS4 ADAM12 DLAT DPEP1

Set: PMC9538974-JCB 202111137 TableS3.xlsx-AD16 EX527 Down Genes GO BP-Unnamed 45
Study: PMC9538974
